Gene set: hermaphrodite germ-line sex determination (GO:0040021)
Species: Caenorhabditis elegans
Database: WormEnrichr library GO Biological Process 2018
Set type: genes annotated to a Gene Ontology biological process

Genes (16):
tra-2, fem-3, mog-1, ddx-23, fem-2, laf-1, mog-5, vbh-1, fog-3, mog-3, fem-1, cyn-4, mog-4, mog-2, fog-2, gld-3
